Organism: Homo sapiens
Source: miEAA, GO Annotations indirect mature

microRNAs (19):
hsa-miR-6868-3p, hsa-miR-29c-3p, hsa-miR-92a-3p, hsa-miR-3667-3p, hsa-miR-193b-3p, hsa-miR-362-3p, hsa-miR-3682-5p, hsa-miR-29b-3p, hsa-miR-3160-5p, hsa-miR-3124-3p, hsa-miR-335-5p, hsa-miR-615-3p, hsa-miR-6734-3p, hsa-miR-32-5p, hsa-miR-329-3p, hsa-miR-92b-3p, hsa-miR-29a-3p, hsa-miR-8485, hsa-miR-27a-3p

microRNA set: coenzyme A binding (GO:0120225)
